Organism: Homo sapiens
Source: Enrichr library Jensen COMPARTMENTS
Set type: proteins located in a subcellular compartment
Resource: http://compartments.jensenlab.org/

Genes (85):
UGDH, ME2, NOTCH2, CCDC80, MPG, GPX5, STAC3, CLPP, GPI, PRH1, IQUB, GPX6, PIF1, PYGB, TACSTD2, FBP2, ATP5F1E, GAA, PYGL, RHAG, HSPA4, PTGER1, PPA1, GPX7, UGP2,
TSPO, SACS, LOXL1, FBP1, SBDS, SP100, ME1, SRI, NTSR1, MDH1, PFKP, PLBD2, TXN, SERPINB9, PLAGL2, GANC, ARL2, GPT, RPL21, GPX4, RBSN, MGAM, EBF3, PYGM, CALM1,
DECR1, CP, PPP4R3B, PPAN, ME3, CALM2, PPIA, TNFRSF10B, GANAB, CALM3, GPSM2, TXNDC12, WDTC1, PFKL, AGPS, GPX3, PTPRM, HTATIP2, GPX2, GLS, PDCL, PFKM, AGL, SPEG, GUSB,
PEG10, SRRM2, ACO1, FDX1, MYOF, PDC, NMUR2, MYBPH, TWF2, PRH2

Gene set: Amyloplast
